# transmembrane protein transporter activity

Organism: Pseudomonas aeruginosa PAO1
Source: Gene Ontology annotations
Aspect: molecular function
Evidence codes: IBA biological aspect of ancestor; IEA electronic annotation; IMP mutant phenotype

Enables the transfer of a protein from one side of a membrane to the other.

Genes annotated directly (6):
- tatC (transporter TatC): enables, IMP PMID:16621825; IEA
- secE (preprotein translocase subunit SecE): enables, IEA; IBA
- tatA (twin-arginine translocation protein TatA): enables, IMP PMID:16621825; IBA; IEA
- PA4624 (hypothetical protein): enables, IMP PMID:20088866; IBA
- tatB (sec-independent translocase): enables, IMP PMID:16621825; IEA
- secG (preprotein translocase subunit SecG): contributes to, IBA

Genes annotated directly: enables, IBA (5):
PA0040, PA0692, PA2463, PA4540, secY

Further genes annotated to more specific terms (6):
- PA0686 (type II secretion system protein HxcR)
- PA1697 (type III secretion system ATPase)
- secA (preprotein translocase subunit SecA)
- secD (preprotein translocase subunit SecD)
- secF (preprotein translocase subunit SecF)
- xcpR (type II secretion system protein E)

Identifier: GO:0008320
Synonyms: protein transmembrane transporter activity
Parent terms: is a macromolecule transmembrane transporter activity; is a protein transporter activity
Child terms with annotated genes: proton motive force dependent protein transmembrane transporter activity (2); protein-transporting ATPase activity (7)
